Gene set: Norovirus Hu/GII-4/CGMH20/2009/TW full_polyprotein 1..1699
Species: Homo sapiens
Database: Enrichr library Virus-Host PPI P-HIPSTer 2020
Set type: human proteins that interact, or are predicted to interact, with a virus or viral protein
Resource: http://phipster.org/

Genes (47):
- YWHAE (tyrosine 3-monooxygenase/tryptophan 5-monooxygenase activation protein epsilon)
- TP53 (tumor protein p53)
- SERPINF2 (serpin family F member 2)
- CFTR (CF transmembrane conductance regulator)
- VCP (valosin containing protein)
- HSP90AA1 (heat shock protein 90 alpha family class A member 1)
- EGFR (epidermal growth factor receptor)
- BRCA1 (BRCA1 DNA repair associated)
- CSNK2A1 (casein kinase 2 alpha 1)
- NPM1 (nucleophosmin 1)
- SQSTM1 (sequestosome 1)
- TK1 (thymidine kinase 1)
- TRAF2 (TNF receptor associated factor 2)
- VCAM1 (vascular cell adhesion molecule 1)
- EP300 (EP300 lysine acetyltransferase)
- PKM (pyruvate kinase M1/2)
- CUL1 (cullin 1)
- SRC (SRC proto-oncogene, non-receptor tyrosine kinase)
- LILRB1 (leukocyte immunoglobulin like receptor B1)
- MSN (moesin)
- TAP2 (transporter 2, ATP binding cassette subfamily B member)
- BAG3 (BAG cochaperone 3)
- YWHAH (tyrosine 3-monooxygenase/tryptophan 5-monooxygenase activation protein eta)
- APP (amyloid beta precursor protein)
- SUMO2 (small ubiquitin like modifier 2)
- CDK2 (cyclin dependent kinase 2)
- YWHAZ (tyrosine 3-monooxygenase/tryptophan 5-monooxygenase activation protein zeta)
- CTNNB1 (catenin beta 1)
- YWHAG (tyrosine 3-monooxygenase/tryptophan 5-monooxygenase activation protein gamma)
- ATM (ATM serine/threonine kinase)
- TERF2 (telomeric repeat binding factor 2)
- HSP90AB1 (heat shock protein 90 alpha family class B member 1)
- STAT3 (signal transducer and activator of transcription 3)
- GRB2 (growth factor receptor bound protein 2)
- SFN (stratifin)
- ESR1 (estrogen receptor 1)
- TERF1 (telomeric repeat binding factor 1)
- TARS1 (threonyl-tRNA synthetase 1)
- TRIB3 (tribbles pseudokinase 3)
- ABL1 (ABL proto-oncogene 1, non-receptor tyrosine kinase)
- CD8A (CD8 subunit alpha)
- CBX5 (chromobox 5)
- F2 (coagulation factor II, thrombin)
- STAT1 (signal transducer and activator of transcription 1)
- FN1 (fibronectin 1)
- YWHAQ (tyrosine 3-monooxygenase/tryptophan 5-monooxygenase activation protein theta)
- YWHAB (tyrosine 3-monooxygenase/tryptophan 5-monooxygenase activation protein beta)
